LHX8 (LIM homeobox 8)
Homo sapiens, DoRothEA, low-confidence levels D and E

Confidence scale: A (highest, curated) to E (lowest, predicted from motifs or co-expression)

Confidence E, positive mode of regulation (211):
ABRA, ADARB2, ADH1A, AIMP1, AKAP9, APC, APTX, ART4, BICRAL, BLVRB, BTBD8, C16orf78, CACNB1, CAPN6, CARD10, CAST, CCDC144A, CCDC180, CCPG1, CDC50B, CDC7, CDH18, CDKN2C, CFAP91, CHMP6,
CHSY1, CLCN5, CLEC4D, CNOT1, COG6, CPSF4L, CRACDL, CREB5, CREM, CRISP2, CSMD1, CSMD3, CSN1S1, DAAM2, DBF4B, DCBLD2, DCX, DDIT4L, DDX11, DEPDC5, DHX57, DLD, DLGAP1, DMTF1, DTNB,
DUXA, ELP1, ERC2, ERICH3, ERN1, ERVW-1, FBXO9, FOXP2, FYN, GALNT16, GDF2, GLYATL3, GOLGA4, GOLM1, GOPC, GPRC5C, GREB1, H1-5, HAPLN1, HCRT, HIPK1, HMGCS1, HNRNPC, HTR3A, IMPG2,
INSC, IQSEC1, KCNA3, KLHL14, KPNA2, KRT25, KRTAP10-8, KRTAP22-1, LAIR1, LAIR2, LIX1, LRIG1, LRRC70, LUZP2, MAK, MAP2K5, MAP4K4, MAPK10, MARK3, MCTS1, MEPE, MGST1, MINDY2, MITF, MMS19,
MT4, MTFR1, MTMR6, MTMR7, MYOM3, NCBP3, NDNF, NEURL3, NHSL3, NPVF, NTRK2, NXPH1, ODAD2, OPA3, OR2B2, OR51B2, OR5H14, OR5H6, OR5M9, OR8D4, OR9Q2, OTX2, OVOL1, PABPN1, PAK1,
PCM1, PHF12, PHF19, PHIP, PHOX2B, PICALM, PIN4, PLA2G2E, PPP2R2A, PPP6R3, PRMT6, PRR4, PTDSS1, PTPN12, QTRT2, RAB27A, RAE1, RECK, REXO5, RGS22, RIMS2, RIOX2, RNF111, ROBO2, RXYLT1,
SALL4, SCAF4, SCO1, SEC31A, SERPINB4, SGSH, SH3KBP1, SIAH1, SIK3, SLC12A5, SLC26A3, SLC46A3, SLC7A13, SLITRK5, SMR3A, SMR3B, SNX2, SOX6, SP7, SPAG6, SPATA6L, SPN, SPTBN4, SRSF5, SYBU,
SYCP2L, SYTL2, TAF9, TAFA1, TAOK1, TAS2R7, TAS2R8, TFAP2A, TJP2, TLE4, TMEM217, TMEM222, TMEM40, TMOD2, TNRC6C, TOMM40, TRIQK, UBE2D3, UBR4, USP11, VARS2, VRK3, WIPF2, YME1L1, ZFHX3,
ZFP64, ZKSCAN3, ZMPSTE24, ZNF428, ZNF473, ZNF550, ZNF559, ZNF652, ZNF706, ZNF853, ZPLD1
